# heterotaxia

Organism: Mus musculus
Source: Mouse Genome Informatics, Mammalian Phenotype annotations of single-gene genotypes

abnormal arrangement of organs or parts of the body in relation to each other according to the left-right axis

Genes whose perturbation gives this phenotype (71):
- Mmp21 (matrix metallopeptidase 21): Mmp21<b2b873Clo>/Mmp21<b2b873Clo>; Mmp21<b2b2458Clo>/Mmp21<b2b2458Clo>
- Dnai1 (dynein axonemal intermediate chain 1): Dnai1<b2b284Clo>/Dnai1<b2b284Clo> PMID:24306492; Dnai1<b2b1526Clo>/Dnai1<b2b1526Clo>
- Psme4 (proteasome (prosome, macropain) activator subunit 4): Psme4<b2b1508Clo>/Psme4<b2b1508Clo>
- B9d2 (B9 protein domain 2): B9d2<tm1a(EUCOMM)Wtsi>/B9d2<tm1a(EUCOMM)Wtsi>
- b2b1801Clo: b2b1801Clo/b2b1801Clo
- Tmem67 (transmembrane protein 67): Tmem67<b2b1163.1Clo>/Tmem67<b2b1163.1Clo>; Tmem67<b2b1291.1Clo>/Tmem67<b2b1291.1Clo>
- Dnah5 (dynein, axonemal, heavy chain 5): Dnah5<hlb612>/Dnah5<hlb612> PMID:18037990; Dnah5<b2b002Clo>/Dnah5<b2b002Clo>; Dnah5<b2b601Clo>/Dnah5<b2b601Clo>; 7 more
- b2b1163Clo: b2b1163Clo/b2b1163Clo
- Ccdc40 (coiled-coil domain containing 40): Ccdc40<lnks>/Ccdc40<lnks> PMID:21131974
- Zic2 (zinc finger protein of the cerebellum 2): Zic2<iso>/Zic2<iso> PMID:29992973
- Arl2bp (ADP-ribosylation factor-like 2 binding protein): Arl2bp<em1Visu>/Arl2bp<em1Visu> PMID:31425546
- b2b1200Clo: b2b1200Clo/b2b1200Clo
- Anks6 (ankyrin repeat and sterile alpha motif domain containing 6): Anks6<b2b1801.1Clo>/Anks6<b2b1801.1Clo>; Anks6<tm1d(KOMP)Wtsi>/Anks6<tm1d(KOMP)Wtsi> PMID:32886109
- Nodal (nodal growth differentiation factor): Nodal<tm1.2Rob>/Nodal<tm3Rob> PMID:12231623
- Dnaaf5 (dynein, axonemal assembly factor 5): Dnaaf5<em1Slb>/Dnaaf5<em1Slb> PMID:37104040
- Cfap45 (cilia and flagella associated protein 45): Cfap45<em1Hmd>/Cfap45<em1Hmd> PMID:33139725
- b2b2821Clo: b2b2821Clo/b2b2821Clo
- b2b2696Clo: b2b2696Clo/b2b2696Clo
- b2b2059Clo: b2b2059Clo/b2b2059Clo
- b2b1456Clo: b2b1456Clo/b2b1456Clo
- b2b2140Clo: b2b2140Clo/b2b2140Clo
- b2b386.1Clo: b2b386.1Clo/b2b386.1Clo
- Bicc1 (BicC family RNA binding protein 1): Bicc1<b2b222Clo>/Bicc1<b2b222Clo>
- Ciroz (ciliated left-right organizer protein containing ZP-N domains): Ciroz<b2b1167Clo>/Ciroz<b2b1167Clo>; Ciroz<tm1b(EUCOMM)Hmgu>/Ciroz<tm1b(EUCOMM)Hmgu> PMID:39753129
- b2b1291Clo: b2b1291Clo/b2b1291Clo
- Daw1 (dynein assembly factor with WDR repeat domains 1): Daw1<b2b1116Clo>/Daw1<b2b1116Clo>; Daw1<b2b1584Clo>/Daw1<b2b1584Clo>
- Mks1 (MKS transition zone complex subunit 1): Mks1<krc>/Mks1<krc> PMID:19776033; Mks1<hlb614>/Mks1<hlb614> PMID:21045211
- Cyp2c23 (cytochrome P450, family 2, subfamily c, polypeptide 23): b2b386Clo/b2b386Clo
- Ndst1 (N-deacetylase/N-sulfotransferase (heparan glucosaminyl) 1): Ndst1<b2b2230Clo>/Ndst1<b2b2230Clo>
- Foxh1 (forkhead box H1): Foxh1<b2b2662Clo>/Foxh1<b2b2662Clo>
- Ap1b1 (adaptor protein complex AP-1, beta 1 subunit): Ap1b1<b2b1660Clo>/Ap1b1<b2b1660Clo>
- Pcsk5 (proprotein convertase subtilisin/kexin type 5): Pcsk5<b2b1549Clo>/Pcsk5<b2b1549Clo>
- b2b2025Clo: b2b2025Clo/b2b2025Clo
- Dnaaf3 (dynein, axonemal assembly factor 3): Dnaaf3<b2b1739Clo>/Dnaaf3<b2b1739Clo>
- b2b227Clo: b2b227Clo/b2b227Clo
- b2b2696.1Clo: b2b2696.1Clo/b2b2696.1Clo
- Slit2 (slit guidance ligand 2): Slit2<b2b1200.1Clo>/Slit2<b2b1200.1Clo>
- Cc2d2a (coiled-coil and C2 domain containing 2A): Cc2d2a<b2b1035Clo>/Cc2d2a<b2b1035Clo>
- Odad4 (outer dynein arm complex subunit 4): Odad4<em#Omra>/Odad4<em#Omra> PMID:27486780
- b2b1519Clo: b2b1519Clo/b2b1519Clo
- Rfx3 (regulatory factor X, 3 (influences HLA class II expression)): Rfx3<b2b1213Clo>/Rfx3<b2b1213Clo>
- b2b1700Clo: b2b1700Clo/b2b1700Clo
- Tbc1d32 (TBC1 domain family, member 32): Tbc1d32<b2b2284Clo>/Tbc1d32<b2b2284Clo>
- Cfc1 (cryptic, EGF-CFC family member 1): Cfc1<b2b970Clo>/Cfc1<b2b970Clo>; Cfc1<b2b2736.1Clo>/Cfc1<b2b2736.1Clo>
- Dnah11 (dynein, axonemal, heavy chain 11): Dnah11<iv>/Dnah11<iv>; Dnah11<b2b598Clo>/Dnah11<b2b598Clo>; Dnah11<b2b1279Clo>/Dnah11<b2b1279Clo>; 5 more
- Rpgrip1l (Rpgrip1-like): Rpgrip1l<tm1Urt>/Rpgrip1l<tm1Urt> PMID:17553904; Rpgrip1l<tm1a(EUCOMM)Wtsi>/Rpgrip1l<tm1a(EUCOMM)Wtsi>
- Nat8f5 (N-acetyltransferase 8 (GCN5-related) family member 5): Nat8f5<b2b1702.1Clo>/Nat8f5<b2b1702.1Clo>
- Gdf1 (growth differentiation factor 1): Gdf1<tm1.1Dmus>/Gdf1<tm1.1Dmus> PMID:18615710
- b2b1249Clo: b2b1249Clo/b2b1249Clo
- Foxj1 (forkhead box J1): Foxj1<tm1Bph>/Foxj1<tm1Bph> PMID:9739041; Foxj1<b2b774Clo>/Foxj1<b2b774Clo>
- Mosmo (modulator of smoothened): Mosmo<em1Rroh>/Mosmo<em1Rroh> PMID:34486668
- b2b997Clo: b2b997Clo/b2b997Clo
- Nek8 (NIMA (never in mitosis gene a)-related expressed kinase 8): Nek8<b2b1449Clo>/Nek8<b2b1449Clo>
- Ccdc39 (coiled-coil domain containing 39): Ccdc39<prh>/Ccdc39<prh> PMID:29317443; Ccdc39<b2b1735Clo>/Ccdc39<b2b1735Clo>; Ccdc39<b2b2025.1Clo>/Ccdc39<b2b2025.1Clo>
- b2b2736Clo: b2b2736Clo/b2b2736Clo
- b2b1146Clo: b2b1146Clo/b2b1146Clo
- Zmynd10 (zinc finger, MYND domain containing 10): Zmynd10<tm1(KOMP)Wtsi>/Zmynd10<tm1(KOMP)Wtsi> PMID:29601588
- Ift74 (intraflagellar transport 74): Ift74<b2b796Clo>/Ift74<b2b796Clo>
- Cep290 (centrosomal protein 290): Cep290<b2b1454Clo>/Cep290<b2b1454Clo>; Cep290<b2b1752Clo>/Cep290<b2b1752Clo>
- Megf8 (multiple EGF-like-domains 8): Megf8<hlb611>/Megf8<hlb611> PMID:19218456; Megf8<hlb611>/Megf8<hlb611> PMID:18043505; Megf8<b2b288Clo>/Megf8<b2b288Clo>; 2 more
- Dnaaf2 (dynein, axonemal assembly factor 2): Dnaaf2<tm1.1Mkis>/Dnaaf2<tm1.1Mkis> PMID:23525783
- Dema1 (DPM1 ER membrane anchor 1): 1700093K21Rik<b2b3025Clo>/1700093K21Rik<b2b3025Clo>
- Ift38 (intraflagellar transport 38): Cluap1<tm1.2Hmd>/Cluap1<tm1.2Hmd> PMID:23742838
- Pierce1 (piercer of microtubule wall 1): Pierce1<Gt(OST3440)Lex>/Pierce1<Gt(OST3440)Lex> PMID:27305836
- Dnaaf4 (dynein axonemal assembly factor 4): Dnaaf4<b2b811.1Clo>/Dnaaf4<b2b811.1Clo> PMID:23872636; b2b811Clo/b2b811Clo
- Cplane2 (ciliogenesis and planar polarity effector 2): Cplane2<b2b2827Clo>/Cplane2<b2b2827Clo>
- b2b1436Clo: b2b1436Clo/b2b1436Clo
- Drc1 (dynein regulatory complex subunit 1): Drc1<b2b1654Clo>/Drc1<b2b1654Clo>
- Odad2 (outer dynein arm docking complex subunit 2): Odad2<b2b643Clo>/Odad2<b2b643Clo>; Odad2<b2b227.1Clo>/Odad2<b2b227.1Clo>
- b2b2350Clo: b2b2350Clo/b2b2350Clo
- Zic3 (zinc finger protein of the cerebellum 3): Zic3<tm1Bca>/Y PMID:23184148; Zic3<tm1Bca>/Zic3<tm1Bca> PMID:23184148

Further genes annotated to more specific terms (53):
- Acvr2b (activin receptor IIB)
- Atmin (ATM interactor)
- b2b1929Clo
- b2b2101Clo
- b2b2966Clo
- b2b942Clo
- Cfap53 (cilia and flagella associated protein 53)
- Cited2 (Cbp/p300-interacting transactivator, with Glu/Asp-rich carboxy-terminal domain, 2)
- Clxn (calaxin)
- Cntrl (centriolin)
- Dand5 (DAN domain family member 5, BMP antagonist)
- Dctn5 (dynactin 5)
- Dll1 (delta like canonical Notch ligand 1)
- Dnaaf11 (dynein axonemal assembly factor 11)
- Dnai2 (dynein axonemal intermediate chain 2)
- Dpcd (deleted in primary ciliary dyskinesia)
- Drc4 (dynein regulatory complex subunit 4)
- Dynll1 (dynein light chain LC8-type 1)
- Enkur (enkurin, TRPC channel interacting protein)
- Gas2l2 (growth arrest-specific 2 like 2)
- gpg1
- gpg2
- gpg4
- H13 (histocompatibility 13)
- Hhip (Hedgehog-interacting protein)
- Ift122 (intraflagellar transport 122)
- Ift140 (intraflagellar transport 140)
- Ift25 (intraflagellar transport 25)
- Ift27 (intraflagellar transport 27)
- Invs (inversin)
- Kif3a (kinesin family member 3A)
- l11Jus16
- Lama5 (laminin, alpha 5)
- Lefty1 (left right determination factor 1)
- Lefty2 (left-right determination factor 2)
- lrm1
- lrm2
- Mbd4 (methyl-CpG binding domain protein 4)
- Mgat1 (mannoside acetylglucosaminyltransferase 1)
- Mgrn1 (mahogunin, ring finger 1)
- Mns1 (meiosis-specific nuclear structural protein 1)
- mp97
- Nkx2-5 (NK2 homeobox 5)
- Nme7 (NME/NM23 family member 7)
- Odad3 (outer dynein arm docking complex subunit 3)
- Pcsk6 (proprotein convertase subtilisin/kexin type 6)
- Pitx2 (paired-like homeodomain transcription factor 2)
- Pkd1l1 (polycystic kidney disease 1 like 1)
- Pkd2 (polycystin 2, transient receptor potential cation channel)
- Pskh1 (protein serine kinase H1)
- Tctn2 (tectonic family member 2)
- tga
- Tgif1 (TGFB-induced factor homeobox 1)

Identifier: MP:0004133
Synonyms: abnormal bilateral symmetry; heterotaxis; heterotaxy
Parent terms: is a growth/size/body region phenotype
Child terms with annotated genes: right-sided isomerism (41); left-sided isomerism (46); situs inversus (73); situs ambiguus (13); atrial situs inversus (2); right-sided stomach (39); lung situs inversus (15); visceral organ asymmetry (1); abdominal situs abnormality (29)
